GO term: fructose metabolic process
Species: Candida dubliniensis CD36
Database: Gene Ontology annotations
Description: The chemical reactions and pathways involving fructose, the ketohexose arabino-2-hexulose. Fructose exists in a open chain form or as a ring compound. D-fructose is the sweetest of the sugars and is found free in a large number of fruits and honey.
Identifier: GO:0006000
Synonyms: fructose metabolism
Parent terms: is a hexose metabolic process
Aspect: biological process
Evidence codes: IEA electronic annotation

Genes annotated directly (3):
- CD36_02170 (bifunctional fructose-2,6-bisphosphate 2-phosphatase/6-phosphofructo-2-kinase): acts upstream of or within, IEA
- PFK26 (Pfk26p): acts upstream of or within, IEA
- CD36_10390 (6-phosphofructo-2-kinase): acts upstream of or within, IEA
